# error-free translesion synthesis

Organism: Rattus norvegicus
Source: Gene Ontology annotations
Aspect: biological process
Evidence codes: IBA biological aspect of ancestor; ISO sequence orthology; ISS sequence or structural similarity

The conversion of DNA-damage induced single-stranded gaps into large molecular weight DNA after replication by using a specialized DNA polymerase or replication complex to insert a defined nucleotide across the lesion. This process does not remove the replication-blocking lesions but does not causes an increase in the endogenous mutation level. For S. cerevisiae, RAD30 encodes DNA polymerase eta, which incorporates two adenines. When incorporated across a thymine-thymine dimer, it does not increase the endogenous mutation level.

Genes annotated directly (2):
- Pold1 (DNA polymerase delta 1, catalytic subunit): involved in, ISS; ISO
- Poldip2 (DNA polymerase delta interacting protein 2): involved in, IBA; ISO

Identifier: GO:0070987
Parent terms: is a translesion synthesis
